Organism: Mus musculus
Source: Gene Ontology annotations
Aspect: molecular function
Evidence codes: IEA electronic annotation; ISO sequence orthology; ISS sequence or structural similarity

Genes annotated directly (2):
- Glra2 (glycine receptor, alpha 2 subunit): enables, IEA; ISO
- Glra3 (glycine receptor, alpha 3 subunit): enables, ISS; IEA; ISO

GO term: glycine-gated chloride ion channel activity
Enables the transmembrane transfer of a chloride ion by a channel that opens when glycine has been bound by the channel complex or one of its constituent parts.
Identifier: GO:0022852
Parent terms: is a chloride channel activity; is a transmitter-gated monoatomic ion channel activity; is a ligand-gated monoatomic anion channel activity
